Organism: Homo sapiens
Source: Harmonizome dataset GO Biological Process Annotations 2025
Set type: biological process
Association: gene-biological process associations from curated gene annotations
Measurement: association by literature curation

Genes (12):
- ADTRP (androgen dependent TFPI regulating protein)
- AKT1 (AKT serine/threonine kinase 1)
- ASS1 (argininosuccinate synthase 1)
- FUT4 (fucosyltransferase 4)
- FUT7 (fucosyltransferase 7)
- FUT9 (fucosyltransferase 9)
- LCK (LCK proto-oncogene, Src family tyrosine kinase)
- MDK (midkine)
- MIA3 (MIA SH3 domain ER export factor 3)
- PPARA (peroxisome proliferator activated receptor alpha)
- SKAP1 (src kinase associated phosphoprotein 1)
- WNK1 (WNK lysine deficient protein kinase 1)

Gene list: regulation of leukocyte cell-cell adhesion
Any process that modulates the frequency, rate or extent of leukocyte cell-cell adhesion. (Gene Ontology, GO_1903037)
Link: http://amigo.geneontology.org/amigo/term/GO:1903037
